Malignant neoplasm of penis
Homo sapiens, Enrichr library DisGeNET

Set type: genes associated with a disease
Resource: https://www.disgenet.org

Genes (24):
- ANXA1 (annexin A1)
- CDKN2A (cyclin dependent kinase inhibitor 2A)
- ZNF253 (zinc finger protein 253)
- RASSF1 (Ras association domain family member 1)
- TRBV20OR9-2 (T cell receptor beta variable 20/OR9-2 (non-functional))
- ZNF569 (zinc finger protein 569)
- THBS1 (thrombospondin 1)
- RREB1 (ras responsive element binding protein 1)
- PEDS1-UBE2V1 (PEDS1-UBE2V1 readthrough)
- KRAS (KRas proto-oncogene, GTPase)
- CADM1 (cell adhesion molecule 1)
- PIK3CA (phosphatidylinositol-4,5-bisphosphate 3-kinase catalytic subunit alpha)
- ZNF763 (zinc finger protein 763)
- RASSF2 (Ras association domain family member 2)
- ZNF629 (zinc finger protein 629)
- TP53 (tumor protein p53)
- EGFR (epidermal growth factor receptor)
- MGMT (O-6-methylguanine-DNA methyltransferase)
- CISH (cytokine inducible SH2 containing protein)
- ZNF436 (zinc finger protein 436)
- PEDS1 (plasmanylethanolamine desaturase 1)
- HRAS (HRas proto-oncogene, GTPase)
- EGF (epidermal growth factor)
- UBE2V1 (ubiquitin conjugating enzyme E2 V1)
